Disease: BCARD syndrome
Species: Homo sapiens
Database: Alliance of Genome Resources disease annotations
Description: A connective tissue disease characterized by bone abnormalities, including low bone mineral density, scoliosis, contractures of the fingers and other joints, prominent knees, and rare pathologic fractures; cataract and other ocular abnormalities, including high myopia, optically empty vitreous, and risk for retinal detachment; risk of arterial rupture due to vascular aneurysm or dissection; and sensorineural deafness that has material basis in homozygous or compound heterozygous mutation in the PLOD3 gene on chromosome 7q22.
Identifier: DOID:0061197
Synonyms: BCARD; BONE ABNORMALITIES, CATARACT, ARTERIAL RUPTURE, AND DEAFNESS; bone fragility with contractures, arterial rupture, and deafness; LH3 Deficiency; Lysyl Hydroxylase 3 Deficiency; PLOD3-RELATED CONDITION
Parent terms: is a autosomal recessive disease; is a connective tissue disease; is a Contracture; is a Spontaneous Rupture
Evidence codes: IAGP association of genotype and phenotype

Associated genes (1):
- PLOD3 (procollagen-lysine,2-oxoglutarate 5-dioxygenase 3): implicated, IAGP
